# interleukin-3 receptor binding

Organism: Gallus gallus
Source: Gene Ontology annotations
Aspect: molecular function
Evidence codes: IEA electronic annotation

Binding to an interleukin-3 receptor.

Genes annotated directly (1):
- RNF41 (ring finger protein 41): enables, IEA

Identifier: GO:0005135
Parent terms: is a cytokine receptor binding; is a growth factor receptor binding
